Organism: Caenorhabditis elegans
Source: Alliance of Genome Resources disease annotations
Evidence codes: IEA electronic annotation

Associated genes (2):
- mif-1 (L-dopachrome isomerase): implicated via orthology, IEA based on Mif (Rno)
- acn-1 (Inactive angiotensin-converting enzyme-related protein): implicated via orthology, IEA based on ACE2 (Hsa)

Disease: retinitis
Inflammation of the RETINA. It is rarely limited to the retina, but is commonly associated with diseases of the choroid (CHORIORETINITIS) and of the OPTIC DISK (neuroretinitis).
Identifier: DOID:3612
Parent terms: is a retinal disease
